Relations of Homo sapiens SLC1A7 in MSigDB transcription factor motif sets, through Pathway Commons

SLC1A7 has its expression controlled by CRX; HMGA1; MAX; MYC; POU3F1; REPIN1; RXRB; TCF12; TCF3; TLX2.